# negative regulation of urine volume

Organism: Canis lupus familiaris
Source: Gene Ontology annotations
Aspect: biological process
Evidence codes: ISS sequence or structural similarity

Any process that decreases the amount of urine excreted from the body over a unit of time.

Genes annotated directly (1):
- ADCY6 (adenylate cyclase 6): involved in, ISS

Identifier: GO:0035811
Synonyms: decrease in urine flow; reduction of urinary volume
Parent terms: is a regulation of urine volume
